Organism: Rattus norvegicus
Source: Rat Genome Database, Mammalian Phenotype annotations

Genes whose perturbation gives this phenotype (1):
- Erbb2 (erb-b2 receptor tyrosine kinase 2): PMID:1359541

Phenotype: increased metastatic potential
greater likelihood of a tumor cell spreading from the site of the initial tumor formation and forming a secondary tumor at another site not directly connected with it
Identifier: MP:0001272
Synonyms: elevated metastatic potential; increase in metastasis potential; increase in potential to develop metastases
Parent terms: is a abnormal metastatic potential
